regulation of cell adhesion
Homo sapiens, Harmonizome dataset GO Biological Process Annotations 2015

Any process that modulates the frequency, rate or extent of attachment of a cell to another cell or to the extracellular matrix. (Gene Ontology, GO_0030155)

Link: http://amigo.geneontology.org/amigo/term/GO:0030155
Set type: biological process

Genes (555):
ABI3BP, ABL1, ABL2, ACER2, ACVRL1, ADA, ADAM10, ADAM15, ADAM22, ADAM8, ADAM9, ADAMDEC1, ADAMTS18, ADGRG1, ADIPOQ, ADK, AIF1, AKT1, ALOX12, ALOX15, ANGPT1, ANGPT2, ANK3, AP1AR, AP3B1,
AP3D1, APC, APOA1, APOD, ARHGAP6, ARHGDIA, ARHGDIB, ARHGDIG, ARHGEF7, ARL2, ARPC2, ASS1, ATP5F1B, ATXN3, AZU1, B4GALNT2, BAD, BAG4, BCAS3, BCL10, BCL2, BCL6, BLM, BMP2, BMP4,
BMP7, BRAF, BTLA, BTN2A2, C1QBP, C1QTNF1, CALR, CAMK4, CARD11, CARMIL1, CARMIL2, CASK, CASP3, CAV1, CBLB, CBLL1, CCDC80, CCL19, CCL2, CCL21, CCL25, CCL28, CCL5, CCM2L, CCN1,
CCR2, CCR7, CD164, CD1D, CD2, CD209, CD24, CD247, CD274, CD276, CD28, CD300A, CD36, CD3D, CD3E, CD3G, CD4, CD44, CD46, CD47, CD5, CD55, CD59, CD74, CD80,
CD83, CD86, CDC42, CDH1, CDH13, CDK6, CDKN2A, CEBPB, CELSR2, CHRD, CIB1, CITED2, CLC, CLPTM1, COL16A1, COL1A1, COL26A1, COL8A1, CORO1A, CRIPTO, CSF1, CSK, CTLA4, CTNNB1, CX3CL1,
CXCL12, CXCL13, CXCL8, CYLD, CYP1B1, CYTH1, CYTH2, CYTH3, CYTH4, CYTIP, DAB1, DAB2, DACT2, DAPK3, DDR1, DENND6A, DHPS, DLC1, DLG1, DLL1, DMP1, DMTN, DNAJA3, DPP4, DSCAM,
DSCAML1, DTX1, DUSP26, DUSP3, EBI3, ECM2, EDIL3, EFNA1, EFNA5, EFNB1, EGFL6, EGFLAM, EGR3, EMILIN1, EMP2, EPB41L5, EPCAM, EPHA1, EPHA2, EPHA3, EPHA7, EPHA8, EPHB3, ERBB2, ERBB3,
FADD, FAF1, FBLN2, FERMT3, FES, FGA, FGB, FGG, FLCN, FLNA, FOXA1, FOXA2, FOXC2, FOXF1, FOXJ1, FOXN1, FOXP3, FSTL3, FXYD5, FYN, FZD4, FZD7, GATA3, GCNT2, GLI2,
GLI3, GLMN, GPAM, GPM6B, GRAP2, GRB2, GREM1, GSK3B, GTPBP4, HAS2, HES1, HHLA2, HLA-DMB, HLA-DOA, HLA-DPA1, HLA-DPB1, HLA-DQA2, HLA-DQB1, HLA-DQB2, HLA-DRA, HLA-DRB1, HLA-DRB3, HLA-DRB4, HLA-DRB5, HLA-E,
HLA-G, HLX, HOXA7, HRG, HSD17B12, HSPD1, HSPH1, HYAL1, ICAM1, ICOS, IDO1, IFNA2, IFNB1, IFNG, IFNL1, IFT74, IGF1, IGF2, IGFBP2, IHH, IKZF1, IL10, IL12A, IL12B, IL12RB1,
IL15, IL18, IL1B, IL1RN, IL2, IL20RB, IL21, IL23A, IL23R, IL27, IL2RA, IL36B, IL36R, IL4, IL4R, IL6, IL6ST, IL7, IL7R, ILK, IRF1, IRF4, ITCH, ITGA2, ITGA3,
ITGA5, ITGA6, ITGAL, ITGAV, ITGB1, ITGB1BP1, ITPKB, JAG2, JAK2, JAK3, JAM2, KANK1, KDR, KIF14, KIF26B, KIFAP3, KLF4, KNG1, L1CAM, LAG3, LAMA1, LAMA2, LAMA3, LAMA4, LAMA5,
LAMB1, LAT, LAX1, LCK, LDB1, LEF1, LGALS1, LGALS3, LGALS8, LILRB1, LIMS1, LMO7, LPXN, LRRC32, LYN, MACF1, MAD2L2, MALT1, MAP2K1, MAP2K5, MAP3K14, MAP3K7, MAP3K8, MAPK7, MAPKAP1,
MELTF, MIA3, MINK1, MLST8, MMP14, MTOR, MUC1, MUC22, MYADM, MYB, MYF5, MYO10, MYO1F, MYOC, NCK1, NCK2, NCKAP1L, NDFIP1, NDNF, NET1, NF1, NF2, NFKBID, NID1, NINJ1,
NKAP, NOD2, NODAL, NOTCH1, NPNT, NPY2R, NRARP, NUAK1, OLFM4, ONECUT1, ONECUT2, PAG1, PAK1, PAK2, PAK3, PAWR, PDCD1, PDCD1LG2, PDE3B, PDE5A, PDPK1, PELI1, PIEZO1, PIK3CA, PIK3CB,
PIK3CG, PIK3R1, PKP4, PLAU, PLEKHA2, PLET1, PLG, PLXNB1, PLXNB3, PNP, PODXL, PPM1F, PPP1CB, PPP1R12A, PPP2CA, PPP2R1A, PRELID1, PREX1, PRKCA, PRKCD, PRKCE, PRKCQ, PRKCZ, PRKD2, PRKG1,
PRKX, PRLR, PRNP, PRSS2, PTEN, PTK2, PTK2B, PTPN11, PTPN2, PTPN22, PTPN23, PTPN6, PTPRC, PTPRG, PTPRJ, PTPRO, PTPRR, PYCARD, RAC1, RAC2, RAC3, RAG1, RARA, RASA1, RC3H1,
RCC2, RELL2, RET, RGCC, RHOD, RICTOR, RIPK2, RIPK3, RNASE10, RND1, ROCK1, ROCK2, RORC, RREB1, RSU1, S100A10, S1PR1, SAA1, SART1, SASH3, SCGB1A1, SDC4, SEMA3E, SEMA4D, SEMA5A,
SERPINE1, SERPINE2, SERPINF2, SERPINI1, SERPINI2, SFRP1, SFRP2, SFTPD, SHH, SIPA1, SIRPG, SIT1, SLC46A2, SLC9A1, SMAD3, SMAD7, SMOC1, SMOC2, SNAI2, SOCS5, SOCS6, SOD1, SOX13, SOX2, SOX9,
SPINK5, SPINT2, SPOCK1, SPOCK2, SPP1, SPTA1, SRC, SRF, STAT5A, STAT5B, STX3, STX4, SYK, TACSTD2, TBCD, TBX18, TEK, TESC, TESPA1, TFE3, TGFB1, TGFB2, TGFBI, TGFBR2, TGM2,
THBS1, THY1, TIGIT, TIPE2, TMEM102, TMIGD2, TNC, TNF, TNFRSF13C, TNFRSF14, TNFRSF21, TNFSF11, TNFSF13B, TNFSF14, TNFSF18, TNFSF4, TNFSF9, TNR, TPM1, TRAF2, TRAF6, TRIOBP, TSC1, UBASH3B, UTRN,
VAV1, VAV3, VCAM1, VEGFA, VEGFC, VIT, VNN1, VSIG4, VSIR, VTCN1, VTN, VWC2, WASHC2C, WDPCP, WNT1, WNT3A, WNT4, WNT5A, XBP1, XCL1, YES1, ZAP70, ZBTB1, ZBTB16, ZC3H8,
ZEB1, ZNF703, ZNHIT1, ZP3, ZP4
